# dmd-4 (Doublesex- and mab-3-related transcription factor dmd-4)

Organism: Caenorhabditis elegans
Source: GTRD 18.06
Method: at least one ChIP-seq meta-cluster of the factor in the promoter, -1000 to +100 bp from the transcription start site

Bound genes (209):
mir-51 mog-4 fbxb-58 R01H5.2 T21B4.19 npp-6 mlcd-1 F26F2.7 F32H2.10 immt-1 C04E7.t1 C33G3.12 pcn-1 D1046.11 T13C5.6 T19B4.9 cap-2 fust-1 gmps-1 atad-3 T06C12.16 F55A11.11 F36H1.17 Y17G9B.5 dnj-29
rps-20 Y55F3AR.2 ZK265.10 ntl-11 B0334.12 ZK643.9 C24H12.4 M02F4.t2 nrde-2 F46G11.19 ska-3 C16C10.4 F46G11.11 Y75B12B.11 rsr-1 mtcu-2 lin-53 F54E7.10 eif-3.C hsp-60 C02B4.11 rpl-3 ndua-2 F55A11.13 F44E5.5
Y32B12B.4 K01G5.10 cdc-48.1 rpl-18A C33G3.t2 nhl-2 K11H12.8 ppgn-1 egg-5 ttc-7 rpl-15 K11H12.13 tba-2 C09G1.2 sls-2.1 wve-1 T27A8.8 ZK994.t2 rps-24 M02F4.t1 C28G1.8 C10C6.8 ekl-4 M01F1.9 cct-8
Y22D7AL.10 sor-3 T03F7.8 T19B4.8 prp-19 F44E5.4 ints-4 C14F11.14 rpl-35 haf-3 algn-13 C27H6.5 eif-3.B Y43F8C.22 T21B4.t1 cpr-9 mrps-28 emb-1 C28G1.2 swsn-3 C34C12.2 21ur-13616 D1046.6 ZK484.9 Y75B12B.12
eelo-2 F17H10.t1 twk-5 C04E7.7 mir-354 ddp-1 C28G1.9 sre-23 anr-58 nmad-1 T03F7.14 C46F11.4 T28B4.14 dbt-1 F57F5.7 thoc-3 F26F4.14 C53C7.t2 C53C7.t1 C28G1.t1 H41C03.3 nra-2 H01A20.4 K05C4.2 C06A1.9
rnf-121 F46G11.t1 smr-1 K12H4.5 E03E2.t1 C37A2.t1 H09I01.4 srpr-1.1 apb-1 W01G7.4 F57A10.2 duo-3 cox-5A idhg-1 tftc-1 C02B4.8 agt-2 hach-1 R06C1.4 gpap-1 C27H5.9 sec-15 spd-2 rps-12 ears-2
K10D2.5 R10D12.13 F32E10.10 spd-5 sri-33 sls-2.4 C42D8.t1 W03G11.t1 sri-5 F09E5.3 supr-1 21ur-13979 tag-340 dnsn-1 srt-62 mdt-19 dnj-28 F46G11.t2 ZK484.10 C42D8.14 plrg-1 T21B4.18 C51F7.4 C51F7.3 ZK994.7
ins-39 F30H5.4 W03C9.9 F54E7.11 F38E11.14 T02E1.9 scpr-1 sre-1 fld-1 T28B4.t1 R01H5.t1 pqbp-1.2 atx-2 linc-82 tasp-1 F55A11.10 cyc-2.1 ecps-1 uncp-18 F57F5.t1 eel-1 B0495.9 rpb-11 C02B4.t2 C27F2.9
D1046.t1 wrt-3 gcy-33 F17H10.8 Y62F5A.12 W09C5.12 serp-1.1 H09I01.2 K11H12.12
